Disease: retinitis pigmentosa 28
Species: Homo sapiens
Database: Rat Genome Database disease ontology annotations
Description: A retinitis pigmentosa that has material basis in mutation in the FAM161A gene on chromosome 2p15.
Identifier: DOID:0110365
Synonyms: FAM161A-related condition; FAM161A-RELATED DISORDERS; retinitis pigmentosa type 28; RP28
Parent terms: is a autosomal recessive disease; is a retinitis pigmentosa
Evidence codes: IAGP association of genotype and phenotype; ISS sequence or structural similarity

Genes annotated directly (1):
- FAM161A (FAM161 centrosomal protein A): IAGP from ClinVar; IAGP from OMIM; IAGP from ClinVar PMID:16199547; 7 more
